Organism: Rattus norvegicus
Source: Rat Genome Database disease ontology annotations
Evidence codes: ISO sequence orthology

Genes annotated directly (1):
- Cfap47 (cilia and flagella associated protein 47): ISO from OMIM; ISO from ClinVar PMID:25741868

Disease: X-linked spermatogenic failure 3
A spermatogenic failure characterized by asthenoteratozoospermia with multiple morphologic abnormalities of the flagella that has material basis in hemizygous mutation in the CFAP47 gene on chromosome Xp21.1.
Identifier: DOID:0112274
Synonyms: SPGFX3
Parent terms: is a X-linked recessive disease; is a spermatogenic failure
